GO term: succinate-semialdehyde dehydrogenase [NAD(P)+] activity
Species: Danio rerio
Database: Gene Ontology annotations
Description: Catalysis of the reaction: succinate semialdehyde + NAD(P)+ + H2O = succinate + NAD(P)H + H+.
Identifier: GO:0009013
Parent terms: is a oxidoreductase activity, acting on the aldehyde or oxo group of donors, NAD or NADP as acceptor
Child terms with annotated genes: succinate-semialdehyde dehydrogenase (NAD+) activity (1)
Aspect: molecular function
Evidence codes: IEA electronic annotation

Genes annotated directly (1):
- aldh5a1 (aldehyde dehydrogenase 5 family, member A1 (succinate-semialdehyde dehydrogenase)): enables, IEA
